# axon guidance

Organism: Xenopus laevis
Source: Gene Ontology annotations
Aspect: biological process
Evidence codes: IEA electronic annotation; IMP mutant phenotype; ISS sequence or structural similarity

The chemotaxis process that directs the migration of an axon growth cone to a specific target site in response to a combination of attractive and repulsive cues.

Genes annotated directly (2):
- ephb1.S (EPH receptor B1 S homeolog): acts upstream of or within, ISS
- robo1.L (roundabout guidance receptor 1 L homeolog): acts upstream of or within, IMP PMID:12203717; IEA

Genes annotated directly: acts upstream of or within, IEA (10):
- sema3a.S (semaphorin 3A S homeolog)
- draxin.L (dorsal inhibitory axon guidance protein L homeolog)
- nrp2.S (neuropilin 2 S homeolog)
- draxin.S (dorsal inhibitory axon guidance protein S homeolog)
- nrp2.L (neuropilin 2 L homeolog)
- slit2.S (slit guidance ligand 2 S homeolog)
- sema3a.L (semaphorin 3A L homeolog)
- nrp1.L (neuropilin 1 L homeolog)
- robo1.S (roundabout guidance receptor 1 S homeolog)
- pak1.S (p21 protein (Cdc42/Rac)-activated kinase 1 S homeolog)

Further genes annotated to more specific terms (6):
plxna3.L, plxna4.S, plxna4.L, lhx9.S, app.L, lhx1.L

Identifier: GO:0007411
Synonyms: axon pathfinding
Parent terms: is a neuron projection guidance; part of axonogenesis
Child terms with annotated genes: motor neuron axon guidance (4); axon choice point recognition (3); anterior/posterior axon guidance (2); interneuron axon guidance (2)
